microRNA set: GO0005201 extracellular matrix structural constituent
Species: Homo sapiens
Database: miEAA, miRWalk GO mature

microRNAs (61):
hsa-miR-30d-5p, hsa-miR-346, hsa-miR-760, hsa-miR-101-3p, hsa-miR-100-5p, hsa-miR-221-3p, hsa-miR-98-5p, hsa-miR-125a-5p, hsa-miR-205-5p, hsa-miR-124-3p, hsa-miR-128-3p, hsa-miR-133a-3p, hsa-miR-3928-3p, hsa-miR-93-3p, hsa-miR-222-3p, hsa-miR-500a-3p, hsa-miR-99a-5p, hsa-miR-30a-3p, hsa-miR-616-3p, hsa-miR-92b-3p, hsa-miR-193b-3p, hsa-miR-18a-3p, hsa-miR-21-5p, hsa-miR-30a-5p, hsa-let-7b-5p,
hsa-miR-192-5p, hsa-miR-335-5p, hsa-miR-148b-3p, hsa-miR-29a-3p, hsa-miR-29b-3p, hsa-miR-9-5p, hsa-miR-10a-5p, hsa-miR-16-5p, hsa-miR-143-3p, hsa-miR-181a-5p, hsa-miR-149-5p, hsa-miR-150-5p, hsa-miR-29c-3p, hsa-miR-204-5p, hsa-miR-455-3p, hsa-miR-615-3p, hsa-miR-125b-5p, hsa-miR-26b-5p, hsa-miR-1-3p, hsa-miR-324-5p, hsa-miR-132-3p, hsa-miR-146a-5p, hsa-miR-744-5p, hsa-miR-10b-5p, hsa-miR-103a-3p,
hsa-miR-769-3p, hsa-miR-218-5p, hsa-let-7g-5p, hsa-miR-197-3p, hsa-miR-122-5p, hsa-miR-15a-5p, hsa-miR-155-5p, hsa-miR-200c-3p, hsa-miR-200b-3p, hsa-miR-215-5p, hsa-miR-92a-3p
